Organism: Mus musculus
Source: MSigDB 2026.2.Mm, Mammalian Phenotype Ontology

Members (8):
- Cpap (centrosome assembly and centriole elongation protein)
- Frem1 (Fras1 related extracellular matrix protein 1)
- Limk2 (LIM domain kinase 2)
- Lztr1 (leucine-zipper-like transcriptional regulator, 1)
- Map2k1 (mitogen-activated protein kinase kinase 1)
- Mmp2 (matrix metallopeptidase 2)
- Ptpn11 (protein tyrosine phosphatase, non-receptor type 11)
- Rreb1 (ras responsive element binding protein 1)

Set: MP_ABNORMAL_CANTHUS_MORPHOLOGY
any structural anomaly of either corner of the eye where the upper and lower eyelids meet; more specifically, the inner and outer canthi are, respectively, the medial and lateral ends/angles of the palpebral fissure
Exact source: MP:0030163
